Organism: Homo sapiens
Source: Enrichr library Rummagene transcription factors
Set type: gene sets mined from supplementary tables of open-access papers
Resource: https://rummagene.com/

Genes (31):
AEBP1 ATF3 CCN2 CCN4 COL4A1 COL4A2 CSPG4 EMILIN1 FSTL1 GGT5 HEYL IER3 IFITM2 IFITM3 INHBA ISG15 ISLR ITGB3 LPAR1 LTBP1 MMP14 MYL9 NES NGF PLAUR
RUNX1 SPARC TGFBI TIMP1 TNC TNFAIP2

Gene list: PMC10319848-mmc1.pdf-3-FOXS1 FOXS1
Study: PMC10319848
